GOMF_CTPASE_ACTIVITY
Homo sapiens, MSigDB 2026.2.Hs, GO molecular function

CTPase activity

Exact source: GO:0043273

Members (8):
ABCE1, DDX3X, ENTPD1, ENTPD2, ENTPD3, ENTPD4, ENTPD7, NTPCR
